Organism: Drosophila melanogaster
Source: Gene Ontology annotations
Aspect: molecular function
Evidence codes: ISS sequence or structural similarity

Genes annotated directly (1):
- unc-5 (unc-5): enables, ISS PMID:11719202

GO term: netrin receptor activity involved in chemorepulsion
Combining with a netrin signal and transmitting the signal from one side of the membrane to the other to contribute to the directed movement of a motile cell away from a higher concentration of netrin.
Identifier: GO:0005043
Synonyms: netrin receptor activity involved in negative chemotaxis; repulsive netrin receptor activity
Parent terms: is a netrin receptor activity
